Set: Ovarian Failure, Premature
Species: Homo sapiens
Database: Harmonizome dataset DisGeNET Gene-Disease Associations
Link: https://www.disgenet.org/browser/0/1/0/C0085215
Set type: disease
Association: gene-disease associations curated from genetic association studies
Measurement: genetic association by data aggregation from genome-wide association and other genetic association studies

Genes (297):
AARS2 ABRAXAS1 ACACA ACE ACOT7 ACSL6 ACTA1 ACTB ACTBL2 ACTG1 ACTG2 ACVR2B ADAMTS16 ADAMTS19 ADIPOQ AFF2 AFM AGFG2 AGT AGTR1 AGTR2 AHR AIM2 AIRE AKT1
ALB AMH AMHR2 ANG AR ATG7 ATG9A ATN1 BAX BBS9 BCKDHB BCL2 BDNF BMP15 BMP2 BMP4 BMPR1A BMPR1B BMPR2 BNC1 BRCA1 BRCA2 BRD2 BRSK1 CASP3
CAV1 CBX2 CD19 CD34 CD38 CD63 CDK1 CDKN1B CHRM3 CITED2 CLDN1 CLDN2 CLDN7 CNTNAP2 COMT CPEB1 CRP CSF1R CSF3 CXCL12 CXCR4 CYB5A CYP17A1 CYP19A1 CYP1A1
CYP2B6 CYP2C19 CYP7A1 DACH2 DAZL DBH DCTN6 DDT DDX3X DIAPH2 DKK1 DKKL1 DLX5 DLX6 DMC1 DNAH6 DROSHA EIF2B1 EIF2B2 EIF2B4 EIF2S2 EIF4E EIF4ENIF1 ERCC6 ERN1
ESR1 ESR2 ESRRG ETV6 EXO1 F2RL1 F9 FANCA FANCF FANCM FHL5 FIGLA FMR1 FOXE1 FOXL2 FOXO1 FOXO3 FOXO4 FSHB FSHR FST FTO GADD45B GAL GALT
GDF9 GJA4 GPR3 HACD1 HARS2 HAX1 HDX HELQ HFM1 HLA-A HLA-DRB1 HMOX1 HNF1B HSD17B4 HTR4 ID2 IFI27 IGF2R IL10 IL1A IL1B IL2 IL21 IL4 IL6
INHA INHBB INSL3 JAK2 KDR KHDRBS1 KIT KITLG KL KLK3 LAMC1 LEP LGALS1 LHB LHX8 LIF LIN28A MAP3K15 MAPK3 MCM8 MCM9 MEGF8 MEIOB MMP2 MMP9
MPO MRPS22 MSC MSH4 MSH5 MT-ATP6 MT-CO1 MTHFR MTOR MTRR NANOS3 NFE2L2 NLRP5 NOBOX NOG NOS3 NOTCH1 NOTCH2 NPAS4 NR5A1 NUDT11 NUP107 OSR2 OXA1L PACC1
PCDH11X PCMT1 PCSK1 PDCD4 PGRMC1 PIK3CA PIK3CB PIK3CD PIK3CG PLA2G4A PMM2 POF1B POLD1 POLG POLR3H POMC POTEM POU5F1 PRDX2 PRIM1 PRL PRLR PSMC3IP PSMD9 PTEN
PTGES PUM1 RAN REM1 REN RET RGPD2 RPA1 RPL10 RPS26 RSPO2 RUNX2 SALL4 SELENBP1 SEMA6C SENP1 SERPINA3 SERPINE1 SETX SGO2 SH2B2 SHBG SHOX SIRT1 SKP2
SOHLH1 SOHLH2 SPATA22 SPO11 SRY SSB STAG3 SULT1A1 SULT2A1 SYCE1 TAF4B TAGLN TBPL2 TCFL5 TERT TG TGFBR2 TGFBR3 TGIF2LX TICAM2 TIMM8A TIMP1 TIMP2 TLK1 TLR4
TMED7 TMED7-TICAM2 TMEM150B TNF TNFRSF1A TP63 TPO TRIM37 TSC1 TSHB TSPO TYMS USP9X VEGFA VTA1 WDR62 WNT4 WT1 XPNPEP2 XPO5 ZNRD2 ZP3
